Gene list: GOBP_OLIGODENDROCYTE_PROGENITOR_PROLIFERATION
Species: Homo sapiens
Database: MSigDB 2026.2.Hs, GO biological process
Description: oligodendrocyte progenitor proliferation
Exact source: GO:0070444

Members (8):
CNTF CNTFR GDPD2 LRP2 LYN MIOS PTPRZ1 SIRT2
